# XMP salvage

Organism: Candida albicans SC5314
Source: Gene Ontology annotations
Aspect: biological process
Evidence codes: IBA biological aspect of ancestor

Any process which produces xanthosine monophosphate from derivatives of it, without de novo synthesis.

Genes annotated directly (1):
- HPT1 (hypoxanthine phosphoribosyltransferase): involved in, IBA

Identifier: GO:0032265
Parent terms: is a XMP biosynthetic process; is a purine ribonucleotide salvage
